Pale Liver MP:0000603
Mus musculus, Enrichr library MGI Mammalian Phenotype Level 4 2024

Set type: genes associated with a phenotype
Resource: http://www.informatics.jax.org/

Genes (80):
TMEM14B Nf1 Mthfd2 Slc20a1 Lig1 Agpat2 Nodal Hmgcs2 Kitl Fli1 Lep Med16 Stat5b Zfpm1 Npc1 Neil1 Epor Idua Col27a1 Myo18a Adk Katnb1 Nprl2 Acox1 Bpnt1
Rexo1 Kras Fah Aldob Bicc1 Senp1 Raf1 Klf2 Arg1 Atf4 Arf6 Sin3b St14 Pck1 Pip4k2c Cbs Mapk14 Sec61a1 Foxp3 Nfe2l1 Nadk2 Slc22a5 Gata1 Dennd1a Klf1
Arhgap31 Lpin1 Sufu Fubp1 Gjb3 Lactb2 Cyp19a1 Cox5b Slc19a1 Runx1 Bloc1s2 Nras Zfp36l2 Decr1 Pkmyt1 Vps26c Ahr Relb Bag3 Fen1 Dhfr Ccbe1 Epo Tcea1 Bub1
Nr1h3 Cbfb Tgfbr3 Sirt7 Asah1
